Organism: Homo sapiens
Source: TFLink, small-scale evidence

Targets (16):
- IL5 (interleukin 5): inferred by curator [TRRUST]; PMID 29087512, 20522714
- SPARC (secreted protein acidic and cysteine rich): inferred by curator [TRRUST]; PMID 17343824, 29087512
- IL2 (interleukin 2): inferred by curator [TRRUST]; PMID 15713622, 29087512
- CD8B (CD8 subunit beta): electrophoretic mobility shift assay, inferred by curator [HTRI, TRRUST]; PMID 29087512, 22900683, 11937547
- CD8A (CD8 subunit alpha): electrophoretic mobility shift assay, inferred by curator [HTRI]; PMID 22900683, 11937547
- CDK4 (cyclin dependent kinase 4): inferred by curator [TRRUST]; PMID 29087512, 22583549
- SPI1 (Spi-1 proto-oncogene): inferred by curator [TRRUST]; PMID 17694175, 29087512
- IL4 (interleukin 4): inferred by curator [TRRUST]; PMID 21799768, 29087512
- GATA3 (GATA binding protein 3): inferred by curator [TRRUST]; PMID 29087512, 20126258
- IL2RA (interleukin 2 receptor subunit alpha): inferred by curator [TRRUST]; PMID 15713622, 29087512
- CYBB (cytochrome b-245 beta chain): inferred by curator [TRRUST]; PMID 29087512, 14605447
- MKI67 (marker of proliferation Ki-67): inferred by curator [TRRUST]; PMID 29087512, 22839214
- BCL2 (BCL2 apoptosis regulator): inferred by curator [TRRUST]; PMID 20564216, 29087512, 21310710
- CR2 (complement C3d receptor 2): inferred by curator [TRRUST]; PMID 19487031, 29087512
- HBE1 (hemoglobin subunit epsilon 1): inferred by curator [TRRUST]; PMID 15618465, 29087512
- HDAC1 (histone deacetylase 1): inferred by curator [TRRUST]; PMID 15713622, 29087512

Transcription factor: SATB1 (SATB homeobox 1)
